Disease: Presbycusis
Species: Homo sapiens
Database: DisGeNET, all sources
UMLS: C0033074
Class: Pathologic Function

Score 0.1 to 0.3 (4):
- BDNF (brain derived neurotrophic factor)
- SOD2 (superoxide dismutase 2)
- SIRT3 (sirtuin 3)
- SLC26A5 (solute carrier family 26 member 5)

Score below 0.1, mostly text-mined (2):
GJB2, CDH23
